# PIP4K2C (phosphatidylinositol-5-phosphate 4-kinase type 2 gamma)

Organism: Homo sapiens
Source: KEA3, prePPI library
Content: binding partners predicted by PrePPI

Interacting proteins (57):
WASL, ELAVL1, PIP5K1B, ZRANB2, CSNK2A2, EPB41L3, PI4KB, PLCG1, PIP4K2A, TRIB3, YWHAQ, DDX23, PI4KA, PIK3C2A, PI4K2A, NCAPD3, PIK3CB, YWHAE, STIP1, PIKFYVE, LZTS2, SACM1L, PIP5K1C, YWHAH, MTPN,
CSNK2A1, CDK9, PRPF8, PIK3R1, PIK3CA, BTK, PDGFA, IP6K1, PRKACA, PTPN11, SKP1, SMPD1, MAPK14, MED4, PIK3C3, SLC27A1, CSNK2B, CDK2, MYL9, YWHAG, PIP5K1A, PIP4K2B, EP300, EAF1, APP,
PIPSL, PIP4K2C, GSK3B, ARL6IP4, YWHAZ, FBXO25, PIP5KL1
